# PMC7046734-41467 2020 14931 MOESM4 ESM.xlsx-CB-specific up-regulated-Gene Symbol

Organism: Homo sapiens
Source: Enrichr library Rummagene signatures
Set type: gene sets mined from supplementary tables of open-access papers
Resource: https://rummagene.com/

Labelled up (99):
- TMEM119 (transmembrane protein 119)
- AIF1 (allograft inflammatory factor 1)
- C4B (complement C4B (Chido/Rodgers blood group))
- PCYT1B (phosphate cytidylyltransferase 1B, choline)
- LAPTM5 (lysosomal protein transmembrane 5)
- SLFN5 (schlafen family member 5)
- CD68 (CD68 molecule)
- APMAP (adipocyte plasma membrane associated protein)
- AKR1A1 (aldo-keto reductase family 1 member A1)
- MET (MET proto-oncogene, receptor tyrosine kinase)
- CBR3 (carbonyl reductase 3)
- PAK6 (p21 (RAC1) activated kinase 6)
- SDK1 (sidekick cell adhesion molecule 1)
- CBX4 (chromobox 4)
- FCER1G (Fc epsilon receptor Ig)
- S100A5 (S100 calcium binding protein A5)
- C4B_2 (complement component 4B (Chido/Rodgers blood group), copy 2)
- STK32C (serine/threonine kinase 32C)
- SUMF1 (sulfatase modifying factor 1)
- HDDC2 (HD domain containing 2)
- TAP2 (transporter 2, ATP binding cassette subfamily B member)
- ENTREP1 (endosomal transmembrane epsin interactor 1)
- CSF3R (colony stimulating factor 3 receptor)
- CTXN1 (cortexin 1)
- GPSM2 (G protein signaling modulator 2)
- IRAG2 (inositol 1,4,5-triphosphate receptor associated 2)
- ZC3HAV1 (zinc finger CCCH-type containing, antiviral 1)
- H2AZ1 (H2A.Z variant histone 1)
- HK3 (hexokinase 3)
- CCT8 (chaperonin containing TCP1 subunit 8)
- PARP10 (poly(ADP-ribose) polymerase family member 10)
- PTPN6 (protein tyrosine phosphatase non-receptor type 6)
- MARCHF1 (membrane associated ring-CH-type finger 1)
- C4A (complement C4A (Chido/Rodgers blood group))
- PSMB8 (proteasome 20S subunit beta 8)
- CX3CR1 (C-X3-C motif chemokine receptor 1)
- C1QB (complement C1q B chain)
- BUB1B-PAK6 (BUB1B-PAK6 readthrough)
- PCDH17 (protocadherin 17)
- CLDN10 (claudin 10)
- TACR3 (tachykinin receptor 3)
- DOK7 (docking protein 7)
- ITGB2 (integrin subunit beta 2)
- MGAT5B (alpha-1,6-mannosylglycoprotein 6-beta-N-acetylglucosaminyltransferase B)
- CLEC5A (C-type lectin domain containing 5A)
- APLP1 (amyloid beta precursor like protein 1)
- TMSB4X (thymosin beta 4 X-linked)
- PLEK (pleckstrin)
- ZBP1 (Z-DNA binding protein 1)
- RGS17 (regulator of G protein signaling 17)
- DGAT2 (diacylglycerol O-acyltransferase 2)
- ATP13A4 (ATPase 13A4)
- LY9 (lymphocyte antigen 9)
- GPR137C (G protein-coupled receptor 137C)
- LRRC4C (leucine rich repeat containing 4C)
- C1QC (complement C1q C chain)
- TLR7 (toll like receptor 7)
- PCDH7 (protocadherin 7)
- PIK3CD (phosphatidylinositol-4,5-bisphosphate 3-kinase catalytic subunit delta)
- CD53 (CD53 molecule)
- ITGAM (integrin subunit alpha M)
- SELPLG (selectin P ligand)
- UTRN (utrophin)
- ARMCX3 (armadillo repeat containing X-linked 3)
- LAIR2 (leukocyte associated immunoglobulin like receptor 2)
- NECAB1 (N-terminal EF-hand calcium binding protein 1)
- TMEM132B (transmembrane protein 132B)
- PDLIM1 (PDZ and LIM domain 1)
- ROBO1 (roundabout guidance receptor 1)
- MYLIP (myosin regulatory light chain interacting protein)
- ARSB (arylsulfatase B)
- PRPS1 (phosphoribosyl pyrophosphate synthetase 1)
- ARHGDIG (Rho GDP dissociation inhibitor gamma)
- CRTAC1 (cartilage acidic protein 1)
- EIF2AK3 (eukaryotic translation initiation factor 2 alpha kinase 3)
- HEXB (hexosaminidase subunit beta)
- IRF8 (interferon regulatory factor 8)
- CYBA (cytochrome b-245 alpha chain)
- CMPK2 (cytidine/uridine monophosphate kinase 2)
- KCNK2 (potassium two pore domain channel subfamily K member 2)
- UCHL1 (ubiquitin C-terminal hydrolase L1)
- LY86 (lymphocyte antigen 86)
- TYROBP (transmembrane immune signaling adaptor TYROBP)
- EPHA7 (EPH receptor A7)
- UNC93B1 (unc-93B1 regulator of TLR signaling)
- CXCL14 (C-X-C motif chemokine ligand 14)
- IQGAP2 (IQ motif containing GTPase activating protein 2)
- LPCAT2 (lysophosphatidylcholine acyltransferase 2)
- TREM2 (triggering receptor expressed on myeloid cells 2)
- SLC52A3 (solute carrier family 52 member 3)
- LAIR1 (leukocyte associated immunoglobulin like receptor 1)
- CSF1R (colony stimulating factor 1 receptor)
- CBLN2 (cerebellin 2 precursor)
- C1QA (complement C1q A chain)
- SFRP4 (secreted frizzled related protein 4)
- CST3 (cystatin C)
- ALCAM (activated leukocyte cell adhesion molecule)
- CD86 (CD86 molecule)
- TIMP2 (TIMP metallopeptidase inhibitor 2)

Study: PMC7046734
